# hepatic steatosis

Organism: Homo sapiens
Source: Harmonizome dataset HPO Gene-Disease Associations
Set type: phenotype
Association: gene-phenotype associations by mapping disease genes to disease phenotypes
Measurement: association by data aggregation

The presence of steatosis in the liver. (Human Phenotype Ontology, HP_0001397)

Genes (60):
- ABHD5 (abhydrolase domain containing 5, lysophosphatidic acid acyltransferase)
- ACAD9 (acyl-CoA dehydrogenase family member 9)
- ACADM (acyl-CoA dehydrogenase medium chain)
- ACADVL (acyl-CoA dehydrogenase very long chain)
- ACOX1 (acyl-CoA oxidase 1)
- ADK (adenosine kinase)
- AGPAT2 (1-acylglycerol-3-phosphate O-acyltransferase 2)
- AKT2 (AKT serine/threonine kinase 2)
- ALDOB (aldolase, fructose-bisphosphate B)
- ALMS1 (ALMS1 centrosome and basal body associated protein)
- BCS1L (BCS1 ubiquinol-cytochrome c reductase complex chaperone)
- BSCL2 (BSCL2 lipid droplet biogenesis associated, seipin)
- CAV1 (caveolin 1)
- CAVIN1 (caveolae associated protein 1)
- CBS (cystathionine beta-synthase)
- CIDEC (cell death inducing DFFA like effector c)
- COG6 (component of oligomeric golgi complex 6)
- COX15 (cytochrome c oxidase assembly factor COX15)
- CPT1A (carnitine palmitoyltransferase 1A)
- CPT2 (carnitine palmitoyltransferase 2)
- DGUOK (deoxyguanosine kinase)
- DNAJC19 (DnaJ heat shock protein family (Hsp40) member C19)
- EARS2 (glutamyl-tRNA synthetase 2, mitochondrial)
- ETFA (electron transfer flavoprotein subunit alpha)
- ETFB (electron transfer flavoprotein subunit beta)
- ETFDH (electron transfer flavoprotein dehydrogenase)
- FOS (Fos proto-oncogene, AP-1 transcription factor subunit)
- GABRD (gamma-aminobutyric acid type A receptor subunit delta)
- GPD1 (glycerol-3-phosphate dehydrogenase 1)
- HADH (hydroxyacyl-CoA dehydrogenase)
- HFE (homeostatic iron regulator)
- HNF1B (HNF1 homeobox B)
- HSD17B4 (hydroxysteroid 17-beta dehydrogenase 4)
- KCNAB2 (potassium voltage-gated channel subfamily A regulatory beta subunit 2)
- LIPE (lipase E, hormone sensitive type)
- LMNA (lamin A/C)
- LMNB2 (lamin B2)
- LRPPRC (leucine rich pentatricopeptide repeat containing)
- LYRM4 (LYR motif containing 4)
- MCCC1 (methylcrotonyl-CoA carboxylase subunit 1)
- MPV17 (mitochondrial inner membrane protein MPV17)
- MRPL44 (mitochondrial ribosomal protein L44)
- PCK1 (phosphoenolpyruvate carboxykinase 1)
- PCK2 (phosphoenolpyruvate carboxykinase 2, mitochondrial)
- PGM1 (phosphoglucomutase 1)
- PLIN1 (perilipin 1)
- PMM2 (phosphomannomutase 2)
- PNPLA2 (patatin like domain 2, triacylglycerol lipase)
- POLD1 (DNA polymerase delta 1, catalytic subunit)
- POLG (DNA polymerase gamma, catalytic subunit)
- PPARG (peroxisome proliferator activated receptor gamma)
- PPP1R3A (protein phosphatase 1 regulatory subunit 3A)
- PRDM16 (PR/SET domain 16)
- SKI (SKI proto-oncogene)
- SLC22A5 (solute carrier family 22 member 5)
- SLC25A13 (solute carrier family 25 member 13)
- SLC40A1 (solute carrier family 40 member 1)
- TARS2 (threonyl-tRNA synthetase 2, mitochondrial)
- TRMU (tRNA mitochondrial 2-thiouridylase)
- UROD (uroporphyrinogen decarboxylase)

Link: http://compbio.charite.de/hpoweb/showterm?id=HP:0001397
